# Tonsil (part 3 of 5)

Organism: Homo sapiens
Source: Enrichr library Jensen TISSUES
Set type: genes or proteins expressed in a tissue or cell type
Resource: http://tissues.jensenlab.org/

Genes, continued:
IMP3, IMP4, IMPA1, IMPACT, IMPDH1, IMPDH2, INA, INAVA, INCA1, INCENP, INF2, ING1, ING2, ING3, ING4, ING5, INHA, INHBA, INHBB, INIP, INKA1, INKA2, INO80B, INO80C, INO80D,
INO80E, INPP1, INPP4A, INPP4B, INPP5A, INPP5B, INPP5D, INPP5E, INPP5F, INPPL1, INSIG1, INSIG2, INSM2, INSR, INSRR, INSYN2B, INTS1, INTS10, INTS11, INTS12, INTS14, INTS15, INTS3, INTS6, INTS6L,
INTS8, INTU, IP6K1, IP6K2, IPCEF1, IPMK, IPO13, IPO4, IPO5, IPO7, IPO8, IPO9, IPPK, IQCC, IQCE, IQCF5, IQCH, IQCJ, IQCK, IQGAP1, IQGAP2, IQGAP3, IQSEC1, IQSEC2, IQUB,
IRAG1, IRAG2, IRAK1, IRAK1BP1, IRAK2, IRAK3, IRAK4, IREB2, IRF1, IRF2, IRF2BP1, IRF2BP2, IRF2BPL, IRF3, IRF4, IRF5, IRF7, IRF8, IRF9, IRGQ, IRS1, IRS2, IRS4, IRX1, IRX2,
IRX3, IRX6, ISCA2, ISCU, ISG15, ISG20, ISG20L2, ISL2, ISLR, ISM1, ISOC1, ISOC2, IST1, ISX, ISY1, ISYNA1, ITCH, ITFG1, ITFG2, ITGA1, ITGA11, ITGA2, ITGA3, ITGA5, ITGA6,
ITGA7, ITGA9, ITGAD, ITGAE, ITGAL, ITGAM, ITGAV, ITGAX, ITGB1, ITGB2, ITGB3BP, ITGB4, ITGB5, ITGB6, ITGB7, ITGB8, ITGBL1, ITIH1, ITIH2, ITIH3, ITIH5, ITIH6, ITLN1, ITLN2, ITM2A,
ITM2B, ITM2C, ITPA, ITPK1, ITPKB, ITPKC, ITPR1, ITPR2, ITPR3, ITPRID1, ITPRID2, ITPRIP, ITPRIPL1, ITSN1, ITSN2, IVD, IVL, IVNS1ABP, IWS1, IZUMO2, IZUMO3, IZUMO4, JADE1, JADE3, JAG1,
JAG2, JAK1, JAK2, JAKMIP1, JAKMIP2, JAKMIP3, JAM3, JAML, JARID2, JAZF1, JCAD, JCHAIN, JDP2, JHY, JKAMP, JMJD1C, JMJD4, JMJD6, JMY, JPH1, JPH2, JPH3, JPT1, JPT2, JRKL,
JSRP1, JTB, JUN, JUNB, JUND, JUP, KAAG1, KALRN, KANK1, KANK2, KANK4, KANSL1, KANSL1L, KANSL2, KANSL3, KARS1, KASH5, KAT2A, KAT2B, KAT5, KAT6A, KAT6B, KAT7, KAT8, KATNA1,
KATNAL1, KATNAL2, KATNB1, KATNBL1, KATNIP, KAZALD1, KAZN, KBTBD11, KBTBD13, KBTBD2, KBTBD4, KBTBD6, KBTBD7, KBTBD8, KCMF1, KCNA1, KCNA10, KCNA2, KCNA4, KCNA5, KCNA6, KCNAB2, KCNC1, KCNC2, KCNC3,
KCNC4, KCND2, KCND3, KCNE1, KCNE3, KCNE4, KCNE5, KCNF1, KCNG1, KCNG2, KCNG4, KCNH2, KCNH3, KCNH6, KCNH7, KCNH8, KCNIP1, KCNIP3, KCNIP4, KCNJ10, KCNJ12, KCNJ13, KCNJ15, KCNJ16, KCNJ2,
KCNJ4, KCNJ5, KCNJ5-AS1, KCNJ6, KCNK1, KCNK10, KCNK17, KCNK5, KCNK6, KCNMA1, KCNMB1, KCNMB2, KCNMB3, KCNN2, KCNN4, KCNQ1, KCNQ3, KCNQ4, KCNQ5, KCNRG, KCNS1, KCNS2, KCNS3, KCNT2, KCNV2,
KCTD1, KCTD10, KCTD11, KCTD12, KCTD13, KCTD14, KCTD16, KCTD17, KCTD18, KCTD19, KCTD20, KCTD3, KCTD6, KCTD7, KCTD8, KCTD9, KDELR1, KDELR2, KDF1, KDM1A, KDM1B, KDM2A, KDM3A, KDM3B, KDM4A,
KDM4B, KDM4D, KDM4E, KDM5A, KDM5B, KDM5C, KDM5D, KDM6A, KDM6B, KDM7A, KDM8, KDSR, KEAP1, KEL, KERA, KGD4, KHDC3L, KHDC4, KHDRBS1, KHDRBS2, KHDRBS3, KHK, KHSRP, KIAA0087, KIAA0232,
KIAA0319, KIAA0319L, KIAA0513, KIAA0586, KIAA0753, KIAA0825, KIAA0930, KIAA1143, KIAA1191, KIAA1328, KIAA1549, KIAA1549L, KIAA1586, KIAA1614, KIAA1671, KIAA1755, KIAA1958, KICS2, KIDINS220, KIF11, KIF12, KIF13A, KIF13B, KIF14, KIF15,
KIF16B, KIF17, KIF18A, KIF18B, KIF19, KIF1A, KIF1B, KIF1C, KIF20A, KIF20B, KIF21A, KIF21B, KIF22, KIF23, KIF24, KIF25, KIF26A, KIF26B, KIF27, KIF2A, KIF2B, KIF2C, KIF3A, KIF3B, KIF4A,
KIF4B, KIF5A, KIF5B, KIF5C, KIF6, KIF7, KIF9, KIFAP3, KIFBP, KIFC1, KIFC2, KIFC3, KIN, KIR3DX1, KIRREL2, KIRREL3, KIT, KITLG, KLB, KLC1, KLC2, KLC3, KLC4, KLF1, KLF10,
KLF14, KLF15, KLF16, KLF17, KLF2, KLF3, KLF4, KLF5, KLF6, KLF7, KLF9, KLHDC1, KLHDC10, KLHDC2, KLHDC3, KLHDC4, KLHDC8A, KLHDC8B, KLHDC9, KLHL11, KLHL14, KLHL15, KLHL17, KLHL18, KLHL20,
KLHL23, KLHL25, KLHL26, KLHL29, KLHL3, KLHL30, KLHL31, KLHL34, KLHL35, KLHL36, KLHL38, KLHL40, KLHL41, KLHL5, KLHL6, KLHL7, KLHL8, KLHL9, KLK1, KLK10, KLK12, KLK13, KLK14, KLK5, KLK7,
KLK8, KLK9, KLKB1, KLRB1, KLRC3, KLRG1, KLRG2, KLRK1, KM-PA-2, KMO, KMT2A, KMT2D, KMT2E, KMT5B, KMT5C, KNCN, KNDC1, KNL1, KNSTRN, KNTC1, KPLCE, KPNA1, KPNA2, KPNA3, KPNA4,
KPNA5, KPNA6, KPNA7, KPNB1, KPTN, KRABD1, KRABD2, KRABD3, KRAS, KRCC1, KREMEN2, KRI1, KRR1, KRT10, KRT10-AS1, KRT13, KRT14, KRT15, KRT16, KRT17, KRT18, KRT19, KRT20, KRT222, KRT23,
KRT24, KRT25, KRT31, KRT32, KRT33A, KRT33B, KRT34, KRT36, KRT37, KRT38, KRT4, KRT40, KRT5, KRT6A, KRT6B, KRT6C, KRT7, KRT73, KRT75, KRT76, KRT78, KRT79, KRT8, KRT80, KRT83,
KRT86, KRT9, KRTAP15-1, KRTAP2-1, KRTAP2-2, KRTAP2-3, KRTAP20-4, KRTAP21-3, KRTAP22-2, KRTAP23-1, KRTAP24-1, KRTAP27-1, KRTAP3-2, KRTAP4-2, KRTAP8-1, KRTAP9-2, KRTAP9-3, KRTAP9-4, KRTAP9-6, KRTAP9-7, KRTAP9-8, KRTCAP3, KRTDAP, KSR1, KSR2,
KTI12, KTN1, KXD1, KY, KYAT1, KYAT3, KYNU, L1CAM, L1TD1, L3MBTL3, L3MBTL4, LACC1, LACTB, LACTB2, LAD1, LAG3, LAGE3, LAIR1, LAMA1, LAMA3, LAMA4, LAMA5, LAMB1, LAMB2, LAMB3,
LAMB4, LAMC2, LAMP1, LAMP2, LAMP3, LAMP5, LAMTOR1, LAMTOR2, LAMTOR3, LAMTOR4, LAMTOR5, LANCL1, LANCL2, LANCL3, LAP3, LAPTM4A, LAPTM4B, LAPTM5, LARP1, LARP1B, LARP4, LARP4B, LARP6, LARP7, LARS1,
LARS2, LAS1L, LASP1, LAT, LAT2, LATS1, LATS2, LAX1, LAYN, LBH, LBP, LBR, LBX1, LBX2, LCA5, LCK, LCLAT1, LCMT1, LCMT2, LCN10, LCN12, LCN15, LCN2, LCN8, LCNL1,
LCOR, LCORL, LCP1, LCP2, LCT, LDAF1, LDAH, LDB1, LDB2, LDHA, LDHAL6A, LDHB, LDHD, LDLR, LDLRAD4, LDLRAP1, LDOC1, LEF1, LEFTY2, LELP1, LEMD1, LEMD2, LEMD3, LENEP, LENG1,
LENG8, LENG9, LEO1, LEP, LEPR, LEPROT, LEPROTL1, LETM1, LETM2, LEUTX, LGALS1, LGALS12, LGALS2, LGALS3, LGALS3BP, LGALS7, LGALS8, LGALS9, LGALS9B, LGALS9C, LGALSL, LGI1, LGI3, LGI4, LGMN,
LGR4, LGR5, LGR6, LGSN, LHB, LHCGR, LHFPL1, LHFPL2, LHFPL4, LHFPL5, LHFPL6, LHPP, LHX1, LHX5, LHX6, LHX8, LHX9, LIAS, LIAT1, LIF, LIFR, LIG1, LIG3, LIG4, LILRA4,
LILRB4, LIMA1, LIMCH1, LIME1, LIMK1, LIMK2, LIMS1, LIMS2, LIMS4, LIN28A, LIN28B, LIN54, LIN7C, LIN9, LINC01545, LINC01546, LINC01548, LINC01549, LINC01555, LINC01556, LINC01558, LINC01561, LINC01565, LINC01588, LINC01599,
LINC01600, LINC01620, LINC02691, LINC02693, LINC02694, LINC02871, LINC02875, LINC02877, LINC02897, LINC02902, LINC02907, LINC02915, LINC03042, LINC03122, LINGO2, LINGO3, LINGO4, LINS1, LIPA, LIPC, LIPE, LIPG, LIPH, LIPI, LIPJ,
LIPK, LIPM, LIPT2, LITAF, LIX1, LKAAEAR1, LL0XNC01-19D8, LLGL1, LLGL2, LMAN1, LMAN1L, LMAN2, LMAN2L, LMBR1, LMBR1L, LMBRD1, LMBRD2, LMCD1, LMF1, LMF2, LMLN, LMNA, LMNB1, LMNTD1, LMNTD2,
LMO2, LMO4, LMO7, LMOD3, LMTK1, LMTK2, LMTK3, LMX1A, LNP1, LNPEP, LNPK, LNX1, LNX2, LOC100128264, LOC100128374, LOC100131514, LOC100132247, LOC100288332, LOC100288336, LOC100288966, LOC100506127, LOC100506302, LOC100508383, LOC100652824, LOC100653515,
LOC100996378, LOC100996643, LOC101059935, LOC101060037, LOC101060360, LOC101060440, LOC124907423, LOC152586, LOC388813, LOC389603, LOC400891, LOC728741, LOC728763, LOC729974, LOC81691, LOH12CR2, LONP1, LONP2, LONRF1, LOXHD1, LOXL1, LOXL2, LOXL3, LPA, LPAR2,
LPAR3, LPAR4, LPAR5, LPAR6, LPCAT1, LPCAT2, LPCAT4, LPIN1, LPIN2, LPIN3, LPP, LPXN, LRAT, LRBA, LRCH1, LRCH2, LRCH3, LRCH4, LRFN1, LRFN2, LRFN4, LRG1, LRGUK, LRIG1, LRIG2,
LRIG3, LRIT2, LRIT3, LRMDA, LRP1, LRP10, LRP11, LRP12, LRP2BP, LRP4, LRP5, LRP5L, LRP6, LRP8, LRPAP1, LRPPRC, LRR1, LRRC1, LRRC10, LRRC14, LRRC14B, LRRC15, LRRC17, LRRC18, LRRC2,
LRRC20, LRRC25, LRRC26, LRRC27, LRRC28, LRRC3, LRRC31, LRRC36, LRRC37A, LRRC37A2, LRRC37A3, LRRC37B, LRRC39, LRRC3B, LRRC41, LRRC42, LRRC43, LRRC45, LRRC46, LRRC47, LRRC49, LRRC4B, LRRC4C, LRRC52, LRRC53,
LRRC55, LRRC57, LRRC58, LRRC59, LRRC61, LRRC63, LRRC66, LRRC69, LRRC7, LRRC70, LRRC71, LRRC72, LRRC73, LRRC74A, LRRC75A, LRRC75B, LRRC8A, LRRC8B, LRRC8C, LRRC8D, LRRC9, LRRCC1, LRRD1, LRRFIP1, LRRFIP2,
LRRIQ1, LRRIQ3, LRRK1, LRRK2, LRRN1, LRRN2, LRRN3, LRRN4, LRRN4CL, LRRTM1, LRRTM2, LRRTM3, LRSAM1, LRTM1, LRTM2, LRWD1, LSAMP, LSG1, LSM1, LSM10, LSM11, LSM12, LSM14B, LSM2, LSM3,
LSM4, LSM5, LSM6, LSM7, LSMEM1, LSMEM2, LSP1, LSR, LSS, LST1, LTA4H, LTAP1, LTB, LTB4R2, LTBP1, LTBP4, LTBR, LTF, LTK, LTN1, LTV1, LUC7L2, LUC7L3, LUM, LURAP1,
LURAP1L, LUZP1, LUZP2, LVRN, LXN, LY6D, LY6E, LY6G5B, LY75-CD302, LY86, LY9, LY96, LYAR, LYG1, LYG2, LYL1, LYLDT1, LYNX1, LYPD1, LYPD2, LYPD3, LYPD5, LYPD6B, LYPLA1, LYPLAL1,
LYRM4, LYRM7, LYRM9, LYSMD1, LYSMD2, LYSMD3, LYSMD4, LYZ, LZIC, LZTFL1, LZTR1, LZTS1, LZTS2, LZTS3, M1AP, M6PR, MAB21L3, MAB21L4, MACC1, MACF1, MACIR, MACO1, MACROD1, MACROD2, MACROH2A1,
MACROH2A2, MAD1L1, MAD2L1, MAD2L2, MADD, MAEA, MAEL, MAF, MAF1, MAFB, MAFF, MAFG, MAFK, MAG, MAGEA11, MAGEA4, MAGEB16, MAGEB17, MAGEB18, MAGEB4, MAGEB5, MAGEB6, MAGEC3, MAGED1, MAGED2,
MAGEE2, MAGEF1, MAGEH1, MAGI2, MAGI3, MAGIX, MAGOH, MAGOHB, MAGT1, MAK, MAK16, MAL, MALL, MALRD1, MALSU1, MALT1, MAMDC2, MAMDC4, MAML1, MAML2, MAML3, MAMLD1, MAMSTR, MAN1A1, MAN1A2,
MAN1B1, MAN2A1, MAN2A2, MAN2B1, MAN2B2, MANBA, MANEA, MANF, MANSC1, MANSC4, MAOA, MAOB, MAP10, MAP1LC3B, MAP1LC3B2, MAP1S, MAP2, MAP2K1, MAP2K2, MAP2K3, MAP2K4, MAP2K5, MAP2K6, MAP2K7, MAP3K1,
MAP3K10, MAP3K11, MAP3K12, MAP3K13, MAP3K15, MAP3K19, MAP3K20, MAP3K21, MAP3K3, MAP3K4, MAP3K5, MAP3K6, MAP3K7, MAP3K7CL, MAP3K8, MAP3K9, MAP4, MAP4K1, MAP4K2, MAP4K3, MAP4K4, MAP4K5, MAP6D1, MAP7, MAP7D1,
MAP7D2, MAP7D3, MAPDA, MAPK1, MAPK11, MAPK12, MAPK13, MAPK14, MAPK15, MAPK1IP1L, MAPK3, MAPK4, MAPK6, MAPK7, MAPK8, MAPK8IP1, MAPK8IP2, MAPK8IP3, MAPK9, MAPKAP1, MAPKAPK2, MAPKAPK3, MAPKAPK5, MAPKBP1, MAPRE1,
MAPRE2, MAPRE3, MAPT, MARCHF1, MARCHF10, MARCHF2, MARCHF4, MARCHF6, MARCHF7, MARCHF8, MARCKS, MARCKSL1, MARF1, MARK1, MARK2, MARK3, MARK4, MARS1, MARVELD2, MARVELD3, MAS1, MASP1, MASP2, MAST1, MAST2,
MAST3, MAST4, MASTL, MAT1A, MAT2A, MAT2B, MATCAP1, MATCAP2, MATK, MATN2, MATR3, MAU2, MAVS, MAX, MAZ, MB21D2, MBD1, MBD2, MBD3, MBD3L1, MBD4, MBD5, MBD6, MBIP, MBL2,
MBLAC2, MBNL1, MBNL2, MBOAT2, MBOAT7, MBTD1, MBTPS1, MBTPS2, MC4R, MC5R, MCAM, MCAT, MCC, MCCC1, MCCC2, MCCD1, MCEE, MCF2, MCF2L, MCF2L2, MCFD2, MCHR1, MCIDAS, MCL1, MCM10,
MCM2, MCM3, MCM3AP, MCM4, MCM5, MCM6, MCM7, MCM9, MCMBP, MCOLN1, MCOLN2, MCOLN3, MCPH1, MCRIP1, MCRIP2, MCRS1, MCTP1, MCTP2, MCTS1, MCU, MCUB, MCUR1, MDFI, MDFIC, MDGA2,
MDH1, MDH1B, MDH2, MDK, MDM2, MDM4, MDN1, MDP1, ME2, MEA1, MEAF6, MEAK7, MECP2, MECR, MED1, MED10, MED12, MED12L, MED13, MED13L, MED15, MED16, MED18, MED19, MED20,
MED21, MED26, MED27, MED28, MED29, MED31, MED4, MED6, MED7, MED8, MEF2A, MEF2B, MEF2C, MEF2D, MEGF11, MEGF6, MEGF9, MEIG1, MEIOB, MEIOC, MEIOSIN, MEIS1, MEIS2, MELK, MELTF,
MEN1, MEOX1, MEOX2, MEP1A, MEPCE, MEPE, MERTK, MESD, MET, METAP1, METAP2, METRN, METRNL, METTL1, METTL13, METTL14, METTL15, METTL16, METTL18, METTL21A, METTL21C, METTL22, METTL24, METTL25, METTL25B,
METTL26, METTL27, METTL3, METTL4, METTL5, METTL6, METTL8, METTL9, MEX3D, MFAP1, MFAP3, MFAP3L, MFF, MFGE8, MFHAS1, MFN1, MFN2, MFNG, MFRP, MFSD1, MFSD11, MFSD12, MFSD2A, MFSD2B, MFSD6,
MFSD6L, MFSD8, MGA, MGAT1, MGAT2, MGAT3, MGAT4A, MGAT4B, MGAT4C, MGAT5, MGAT5B, MGLL, MGME1, MGMT, MGP, MGRN1, MGST1, MGST2, MGST3, MIA2, MIA3, MIB1, MIB2, MICAL1, MICAL2,
MICALL1, MICALL2, MICOS10, MICOS13, MICU1, MICU2, MICU3, MID1, MID2, MIDEAS, MIDN, MIEF1, MIEN1, MIER1, MIER2, MIF, MIF4GD, MIGA1, MIGA2, MIIP, MIMS1, MIMS2, MINAR1, MINAR2, MINDY1,
MINDY2, MINDY3, MINK1, MINPP1, MIOS, MIPEP, MIPOL1, MIR1-1HG, MIR1915HG, MIR9-1HG, MIS12, MIS18A, MIS18BP1, MISO1, MISP, MITD1, MITF, MIX23, MKI67, MKKS, MKLN1, MKNK1, MKNK2, MKRN1, MKRN2,
MKRN3, MKS1, MKX, MLC1, MLEC, MLF1, MLF2, MLH1, MLKL, MLLT3, MLLT6, MLPH, MLST8, MLX, MLXIP, MLYCD, MMAA, MMAB, MMACHC, MMADHC, MMD, MME, MMEL1, MMGT1, MMP10,
MMP11, MMP14, MMP15, MMP16, MMP19, MMP2, MMP21, MMP23B, MMP24, MMP25, MMP26, MMP3, MMP7, MMP8, MMP9, MMRN2, MMS19, MMUT, MN1, MNAT1, MND1, MNDA, MNMIP1, MNS1, MNT,
MOAP1, MOB1A, MOB1B, MOB2, MOB3A, MOB3B, MOB3C, MOB4, MOCOS, MOCS1, MOCS2, MOCS3, MOGAT2, MOGAT3, MOGS, MOK, MON1A, MON1B, MON2, MORC1, MORC2, MORC3, MORF4L1, MORF4L2, MORN1,
MORN3, MORN4, MORN5, MOS, MOSPD1, MOSPD2, MOSPD3, MPC1, MPC2, MPDU1, MPDZ, MPEG1, MPG, MPHOSPH10, MPHOSPH6, MPHOSPH8, MPHOSPH9, MPI, MPL, MPND, MPO, MPP1, MPP3, MPP7, MPPE1,
MPPED1, MPRIP, MPST, MPV17, MPV17L, MPV17L2, MPZL1, MPZL2, MPZL3, MRAP, MRAP2, MRAS, MRC2, MRE11, MRFAP1, MRFAP1L1, MRGPRD, MRGPRE, MRGPRF, MRGPRX2, MRI1, MRM1, MRM2, MRM3, MRNIP,
MROH1, MROH2A, MROH2B, MROH9, MRPL1, MRPL10, MRPL11, MRPL12, MRPL13, MRPL14, MRPL15, MRPL16, MRPL17, MRPL18, MRPL19, MRPL2, MRPL20, MRPL21, MRPL22, MRPL23, MRPL24, MRPL27, MRPL28, MRPL3, MRPL32,
MRPL33, MRPL34, MRPL35, MRPL36, MRPL37, MRPL38, MRPL39, MRPL4, MRPL40, MRPL41, MRPL42, MRPL44, MRPL45, MRPL47, MRPL48, MRPL49, MRPL50, MRPL51, MRPL52, MRPL53, MRPL54, MRPL55, MRPL57, MRPL58, MRPL9,
MRPS10, MRPS11, MRPS12, MRPS14, MRPS15, MRPS16, MRPS17, MRPS18A, MRPS18B, MRPS18C, MRPS2, MRPS22, MRPS23, MRPS24, MRPS25, MRPS26, MRPS27, MRPS28, MRPS30, MRPS31, MRPS33, MRPS34, MRPS35, MRPS5, MRPS6,
MRPS7, MRPS9, MRRF, MRTFA, MRTFB, MRTO4, MS4A1, MS4A10, MS4A13, MS4A2, MS4A4A, MS4A4E, MS4A6A, MS4A7, MS4A8, MSANTD2, MSANTD3-TMEFF1, MSH2, MSH4, MSH5, MSH6, MSI1, MSI2, MSL1, MSL2,
MSL3, MSLN, MSMB, MSMO1, MSMP, MSN, MSR1, MSRA, MSRB1, MSRB2, MSRB3, MSS51, MST1, MST1R, MSTN, MSTO1, MSX1, MSX2, MT-ATP8, MT-CO1, MT-CO2, MT-CO3, MT-CYB, MT-ND1, MT-ND3,
MT-ND6, MT1E, MT1H, MT3, MT4, MTA1, MTA2, MTA3, MTARC1, MTARC2, MTBP, MTCH1, MTCH2, MTCL1, MTDH, MTERF1, MTERF3, MTF1, MTFMT, MTFR1L, MTFR2, MTG1, MTG2, MTHFD1, MTHFD1L,
MTHFD2, MTHFS, MTHFSD, MTIF2, MTIF3, MTM1, MTMR1, MTMR10, MTMR11, MTMR12, MTMR14, MTMR2, MTMR3, MTMR4, MTMR6, MTMR8, MTNAP1, MTO1, MTOR, MTPAP, MTPN, MTR, MTRES1, MTREX, MTRF1,
MTRF1L, MTRFR, MTRR, MTSS1, MTSS2, MTTP, MTURN, MTUS2, MTX1, MTX2, MTX3, MUC1, MUC15, MUC16, MUC19, MUC2, MUC3A, MUC4, MUCL1, MUL1, MUM1, MUS81, MUSTN1, MUTYH, MVB12A,
MVB12B, MVD, MVK, MVP, MX1, MX2, MXD1, MXI1, MXRA5, MXRA7, MXRA8, MYADM, MYADML2, MYB, MYBBP1A, MYBL1, MYBL2, MYBPC2, MYC, MYCBP, MYCBP2, MYCBPAP, MYD88, MYDGF, MYF5,
MYG1, MYH10, MYH11, MYH14, MYH15, MYH6, MYH7, MYH7B, MYH9, MYL10, MYL12A, MYL12B, MYL2, MYL3, MYL5, MYL6, MYL6B, MYL9, MYLK, MYLK2, MYLK4, MYMK, MYNN, MYO10, MYO18A,
MYO18B, MYO19, MYO1A, MYO1B, MYO1C, MYO1D, MYO1E, MYO1F, MYO1G, MYO1H, MYO3A, MYO3B, MYO5A, MYO5B, MYO5C, MYO6, MYO7A, MYO7B, MYO9A, MYO9B, MYOC, MYOCD, MYOD1, MYOF, MYOG,
MYOM2, MYOM3, MYORG, MYOT, MYRF, MYRFL, MYSM1, MYT1, MZB1, MZF1, MZT2A, MZT2B, N4BP1, N4BP2, N4BP2L1, N4BP2L2, N4BP3, NAA10, NAA15, NAA16, NAA20, NAA25, NAA35, NAA38, NAA40,
NAA50, NAA60, NAA80, NAAA, NAALAD2, NAALADL1, NAALADL2, NAB1, NAB2, NABP2, NACA, NACAD, NACC1, NACC2, NADK, NADK2, NADSYN1, NAE1, NAF1, NAGA, NAGK, NAGPA, NAIP, NALCN, NALF2,
NAMPT, NAMPTP1, NANOS1, NANOS2, NANOS3, NANP, NANS, NAP1L1, NAP1L3, NAP1L4, NAP1L5, NAPA, NAPB, NAPEPLD, NAPG, NAPRT, NAPSA, NARF, NARS1, NARS2, NASP, NAT1, NAT10, NAT16, NAT8,
NAT9, NAV1, NAV2, NAV3, NAXD, NAXE, NBAS, NBEA, NBEAL1, NBEAL2, NBL1, NBN, NBPF11, NBPF12, NBPF14, NBPF15, NBPF20, NBPF3, NBPF4, NBPF6, NBR1, NCAM1, NCAM2, NCAPD2, NCAPD3,
NCAPG, NCAPG2, NCAPH, NCBP1, NCBP2, NCBP3, NCCRP1, NCEH1, NCF1, NCF2, NCF4, NCK1, NCK2, NCKAP1, NCKAP1L, NCKAP5, NCKAP5L, NCKIPSD, NCLN, NCOA1, NCOA3, NCOA4, NCOA5, NCOA6, NCOA7,
NCOR1, NCOR2, NCR3LG1, NCS1, NCSTN, NDE1, NDEL1, NDFIP1, NDFIP2, NDOR1, NDP, NDRG1, NDRG2, NDRG3, NDRG4, NDST1, NDST2, NDUFA1, NDUFA10, NDUFA11, NDUFA12, NDUFA13, NDUFA2, NDUFA3, NDUFA5,
NDUFA6, NDUFA7, NDUFA8, NDUFA9, NDUFAB1, NDUFAF1, NDUFAF2, NDUFAF3, NDUFAF4, NDUFAF5, NDUFAF6, NDUFAF7, NDUFB1, NDUFB10, NDUFB11, NDUFB2, NDUFB3, NDUFB4, NDUFB5, NDUFB6, NDUFB7, NDUFB8, NDUFB9, NDUFC1, NDUFC2,
NDUFS1, NDUFS2, NDUFS3, NDUFS4, NDUFS5, NDUFS6, NDUFS8, NDUFV1, NDUFV2, NDUFV3, NEBL, NECAB1, NECAB2, NECAB3, NECAP2, NECTIN1, NECTIN2, NECTIN3, NECTIN4, NEDD1, NEDD4, NEDD4L, NEDD8, NEDD9, NEFH,
NEGR1, NEIL1, NEK1, NEK10, NEK11, NEK2, NEK3, NEK4, NEK5, NEK7, NEK8, NEK9, NELFA, NELFB, NELFE, NELL1, NEMF, NEMP1, NENF, NEO1, NES, NET1, NETO2, NEU2, NEU3,
NEU4, NEURL1B, NEURL2, NEURL4, NEUROD4, NEUROG2, NEUROG3, NEXN, NF1, NF2, NFAM1, NFATC1, NFATC2, NFATC2IP, NFATC3, NFATC4, NFE2, NFE2L1, NFE2L2, NFE2L3, NFIA, NFIB, NFIC, NFIL3, NFKB1,
NFKB2, NFKBIA, NFKBIB, NFKBID, NFKBIE, NFKBIZ, NFRKB, NFS1, NFU1, NFYA, NFYB, NFYC, NGB, NGEF, NGFR, NGLY1, NGRN, NHEJ1, NHERF1, NHERF4, NHLH1, NHLRC2, NHLRC3, NHP2, NHS,
NHSL1, NHSL2, NHSL3, NIBAN1, NIBAN2, NIBAN3, NICN1, NID1, NID2, NIF3L1, NIFK, NIM1K, NIN, NINL, NIP7, NIPA1, NIPA2, NIPAL1, NIPAL3, NIPAL4, NIPBL, NIPSNAP1, NIPSNAP2, NIPSNAP3A, NIPSNAP3B,
NISCH, NIT1, NIT2, NKAIN1, NKAIN2, NKAP, NKAPD1, NKD1, NKD2, NKIRAS2, NKPD1, NKTR, NKX2-2, NKX2-3, NKX2-8, NKX3-1, NKX3-2, NKX6-3, NLE1, NLGN1, NLGN3, NLN, NLRC4, NLRP1, NLRP10,
NLRP11, NLRP12, NLRP13, NLRP14, NLRP2, NLRP3, NLRP4, NLRP5, NLRP6, NLRP7, NLRP9, NLRX1, NMB, NME1, NME1-NME2, NME3, NME4, NME6, NME7, NME8, NME9, NMI, NMNAT1, NMNAT2, NMNAT3,
NMRAL1, NMRK1, NMS, NMT1, NMT2, NMU, NMUR1, NMUR2, NNAT, NNMT, NNT, NOA1, NOAZFP, NOB1, NOBOX, NOC2L, NOD2, NODAL, NOL10, NOL11, NOL3, NOL4, NOL4L, NOL6, NOL7,
NOL8, NOL9, NOLC1, NOM1, NOMO1, NOMO2, NOMO3, NONO, NOP10, NOP16, NOP2, NOP53, NOP56, NOP58, NOPCHAP1, NOS2, NOSIP, NOSTRIN, NOTCH1, NOTCH2, NOTCH2NLA, NOTCH3, NOTCH4, NOTO, NOTUM,
NOVA1, NOX1, NOX4, NPAP1, NPAS2, NPAS3, NPAS4, NPB, NPC1, NPC2, NPDC1, NPEPL1, NPEPPS, NPFFR1, NPFFR2, NPHP1, NPHP3, NPHS1, NPIPA1, NPIPA3, NPIPB7, NPL, NPLOC4, NPM1, NPM3,
NPNT, NPPA, NPPC, NPR1, NPR3, NPRL2, NPRL3, NPS, NPTX2, NPTXR, NPVF, NPY, NPY1R, NPY2R, NPY4R, NPY5R, NQO1, NQO2, NR1D1, NR1D2, NR1H2, NR1H3, NR1H4, NR1I3, NR2C2,
NR2C2AP, NR2F1, NR3C1, NR3C2, NR4A2, NR4A3, NR5A2, NRARP, NRAS, NRBF2, NRBP1, NRBP2, NRCAM, NRDC, NRDE2, NREP, NRF1, NRG1, NRG2, NRG4, NRIP1, NRIP2, NRIP3, NRK, NRN1L,
NRP1, NRP2, NRROS, NRSN1, NRSN2, NSA2, NSD2, NSD3, NSDHL, NSF, NSFL1C, NSG1, NSL1, NSMAF, NSMCE1, NSMCE3, NSMCE4A, NSMF, NSRP1, NSUN2, NSUN3, NSUN4, NSUN5, NSUN6, NSUN7,
NT5C, NT5C1A, NT5C1B, NT5C2, NT5C3A, NT5C3B, NT5DC1, NT5DC2, NT5DC4, NT5E, NTAQ1, NTF3, NTF4, NTHL1, NTMT1, NTMT2, NTN3, NTN4, NTPCR, NTRK1, NTRK2, NUAK1, NUAK2, NUB1, NUBP1,
NUBP2, NUBPL, NUCB1, NUCB2, NUCKS1, NUCLEOLIN, NUDC, NUDCD1, NUDCD2, NUDCD3, NUDT1, NUDT10, NUDT11, NUDT12, NUDT13, NUDT14, NUDT15, NUDT16, NUDT16L1, NUDT17, NUDT18, NUDT19, NUDT2, NUDT21, NUDT22,
NUDT3, NUDT4, NUDT5, NUDT6, NUDT7, NUDT8, NUDT9, NUF2, NUFIP1, NUFIP2, NUMA1, NUMB, NUMBL, NUP107, NUP133, NUP153, NUP155, NUP188, NUP205, NUP210, NUP210L, NUP214, NUP35, NUP42, NUP43,
NUP50, NUP54, NUP58, NUP62, NUP62CL, NUP85, NUP88, NUP93, NUPR1, NUSAP1, NUTF2, NUTM1, NUTM2F, NVL, NWD1, NWD2, NXF1, NXF3, NXF5, NXN, NXNL1, NXNL2, NXPE1, NXPE2, NXPE3,
NXPE4, NXPH1, NXPH3, NXT1, NYAP1, NYAP2, NYNRIN, OAF, OARD1, OAS1, OAS2, OAS3, OASL, OAT, OAZ1, OAZ2, OAZ3, OBI1, OBP2A, OBSCN, OBSCN-AS1, OBSL1, OCA2, OCEL1, OCIAD1,
OCIAD2, OCLN, OCRL, OCSTAMP, ODAD1, ODAD3, ODC1, ODF2, ODF2L, ODR4, OFCC1, OFD1, OGA, OGDH, OGFOD1, OGFOD2, OGFOD3, OGFR, OGFRL1, OGG1, OGN, OGT, OIP5, OIT3, OLA1,
OLAH, OLFM1, OLFM2, OLFM3, OLFML2A, OLFML2B, OLFML3, OLIG2, OLIG3, OLR1, OMA1, OOSP2, OPA1, OPA3, OPALIN, OPHN1, OPN3, OPRD1, OPRK1, OPTC, OPTN, OR10AD1, OR10D3, OR10G3, OR10G7,
OR10J3, OR10Q1, OR10R2, OR10S1, OR10V1, OR10X1, OR10Z1, OR13C3, OR13D1, OR1Q1, OR1S1, OR1S2, OR2A1, OR2A25, OR2A4, OR2A7, OR2B11, OR2C3, OR2D3, OR2K2, OR2M4, OR2T11, OR2V1, OR2V2, OR2W3,
OR4B1, OR4C15, OR4C3, OR4F21, OR4F29, OR4K1, OR4K15, OR4Q3, OR4X2, OR51B5, OR51E1, OR51G1, OR51J1, OR51M1, OR51Q1, OR51T1, OR52D1, OR52I2, OR52K1, OR5A2, OR5L1, OR5L2, OR5T1, OR5T2, OR5T3,
OR5V1, OR6B1, OR6K3, OR6P1, OR7A5, OR7C2, OR8B4, OR8K1, OR8S1, OR8U3, OR9K2, ORAI1, ORAI2, ORAI3, ORC1, ORC2, ORC3, ORC5, ORC6, ORM1, ORM2, ORMDL2, OS9, OSBP, OSBP2,
OSBPL10, OSBPL11, OSBPL1A, OSBPL2, OSBPL3, OSBPL5, OSBPL7, OSBPL8, OSBPL9, OSCP1, OSER1, OSGEP, OSGEPL1, OSGIN1, OSGIN2, OSM, OSMR, OSTF1, OSTM1, OSTN, OTOA, OTOF, OTOL1, OTOP1, OTOP2,
OTOP3, OTOR, OTP, OTUB1, OTUB2, OTUD1, OTUD3, OTUD4, OTUD5, OTUD6A, OTUD6B, OTUD7A, OTUD7B, OTULIN, OTX2, OVCH1, OVOL1, OVOL3, OXA1L, OXCT1, OXCT2, OXER1, OXNAD1, OXR1, OXSM,
OXSR1, OXTR, P2RX1, P2RX2, P2RX3, P2RX4, P2RX5, P2RX6, P2RX7, P2RY1, P2RY10, P2RY11, P2RY12, P2RY14, P2RY2, P2RY4, P2RY6, P2RY8, P3H1, P3H2, P3H4, P4HA1, P4HA2, P4HA3, P4HB,
P4HTM, PA2G4, PAAF1, PABIR1, PABIR2, PABIR3, PABPC1, PABPC1L2A, PABPC3, PABPC4, PABPC5, PABPN1, PABPN1L, PACC1, PACS1, PACS2, PACSIN1, PACSIN2, PACSIN3, PADI1, PADI3, PAF1, PAFAH1B1, PAFAH1B2, PAFAH1B3,
PAFAH2, PAG1, PAGE2, PAGE2B, PAGE3, PAGE5, PAGR1, PAICS, PAIP2, PAK1, PAK1IP1, PAK2, PAK3, PAK4, PAK5, PAK6, PALB2, PALD1, PALLD, PALM, PALM2AKAP2, PALM3, PALMD, PALS1, PALS2,
PAM, PAM16, PAN3, PANK2, PANK4, PANX1, PAOX, PAPLN, PAPOLA, PAPOLB, PAPOLG, PAPPA, PAPSS1, PAQR4, PAQR5, PAQR6, PAQR7, PAQR9, PARD3B, PARD6A, PARD6B, PARD6G, PARK7, PARL, PARM1,
PARN, PARP1, PARP10, PARP11, PARP12, PARP14, PARP16, PARP2, PARP4, PARP6, PARP8, PARS2, PARVA, PARVG, PASD1, PASK, PATJ, PATL1, PATZ1, PAWR, PAX3, PAX4, PAX5, PAXBP1, PAXIP1,
PAXX, PBK, PBLD, PBRM1, PBX1, PBX2, PBX3, PBX4, PBXIP1, PC, PCARE, PCBD2, PCBP1, PCBP2, PCBP3, PCBP4, PCCA, PCCB, PCDH1, PCDH10, PCDH11X, PCDH12, PCDH17, PCDH18, PCDH7,
PCDH8, PCDHAC2, PCDHB1, PCDHB10, PCDHB11, PCDHB12, PCDHB14, PCDHB15, PCDHB16, PCDHB4, PCDHB5, PCDHB6, PCDHB7, PCDHB8, PCDHGC4, PCED1A, PCED1B, PCF11, PCGF1, PCGF3, PCGF5, PCID2, PCIF1, PCK1, PCK2
